# Camostat

Organism: Homo sapiens
Source: Enrichr library IDG Drug Targets 2022
Set type: protein targets of a drug or compound
Resource: https://drugcentral.org/

Genes (10):
HGFAC, PLG, SLC22A2, TMPRSS2, F2, SLC47A1, HPN, SLC47A2, PRSS1, KLK1
